Transfusion-Related Acute Lung Injury
Homo sapiens, Enrichr library DisGeNET

Set type: genes associated with a disease
Resource: https://www.disgenet.org

Genes (12):
- DUOX1 (dual oxidase 1)
- ELK3 (ETS transcription factor ELK3)
- DNASE1 (deoxyribonuclease 1)
- TSPAN15 (tetraspanin 15)
- EPHB1 (EPH receptor B1)
- CD177 (CD177 molecule)
- CYBB (cytochrome b-245 beta chain)
- SLC44A2 (solute carrier family 44 member 2 (CTL2 blood group))
- SLC6A2 (solute carrier family 6 member 2)
- DUOX2 (dual oxidase 2)
- CD40LG (CD40 ligand)
- CD40 (CD40 molecule)
